Transcription factor: ZFP69B (ZFP69 zinc finger protein B)
Species: Homo sapiens
Database: ChEA3 tissue library, brain
Content: genes co-expressed with the factor in samples of this tissue

Co-expressed genes (300):
ZNF84, RP11-403D15.1, PDPR, ZNF136, RP5-1033K19.2, PPDPFL, WASHC4, GGTLC5P, PRAMEF17, CAPN7, RPS26P21, RP11-10G12.1, GTF2IP9, KRT18P41, CTD-2230M5.3, ZC3H12C, RP11-184B22.2, CEP162, PPIAP26, KRT8P15, AC006960.5, VN1R78P, RP11-12D5.5, PSAT1P4, MTHFD2P7,
RP11-627K11.3, APC, AC104073.1, DHX29, CDY18P, QRSL1P2, RP11-723O4.3, CSMD3, BMS1P1, C16orf96, RP11-579O24.1, CTC-490E21.12, UBE2V2P3, PTAR1, SMAGP, CCSER1, OR4C45, RPL36AP29, RAB11FIP2, L3HYPDH, RP11-637O19.3, NLRP10, USP34, UBQLN3, CEP97,
ACKR4, AC068831.17, ACTG1P22, AP1AR, RP13-395E19.4, KRT18P31, BLOC1S6, ATP9B, CDH9, C4orf17, ANKRD36BP2, KIAA1328, VPS13B, RP11-290I21.2, ALMS1, FAM241A, GXYLT1P3, CTD-2146O16.1, ROCK2, NEDD4, AL596220.1, RPS27P27, EPHA6, DIRC3, USP9YP13,
LRRC7, ZNF37A, C4orf50, TRPM7, RPL23AP84, OR7E101P, AC079753.4, INSYN2A, RPAP2, RP11-486B10.4, SULT1B1, RAP2B, BDP1, FAM27D1, RARS2, BTBD8, CTA-246H3.8, MIPOL1, RP11-556G22.1, NOPCHAP1, KPNA5, SMG1P1, ERVW-1, VPS13C, MAPKAPK3,
AP002962.1, AP000438.4, ADGRB3, GRIA2, PCLO, TTN, WDR17, PURG, AP000769.1, FSIP2, ZNF638, HSP90B2P, CCDC66, TMEM45A, UBE3A, YLPM1, FBXL22, HYDIN2, RP11-155G14.5, FLRT2, TRNAU1AP, ERC2, TBC1D8B, HERC1, CCDC144A,
MIA3, RP5-926E3.1, CHD9, CACNA1E, RP11-151G12.2, RYR2, ZNF318, IQCJ, RP11-18M17.1, GRM7, RP11-359B20.1, ADAM32, TRIP12, RGPD8, DMD, ZNF30, CCDC144BP, HLA-DRB6, FMN1, EFCAB13, KRT17P5, PCM1, NAPG, BMS1P10, NBEA,
SCAF8, SLC22A24, DCHS2, KRT8P48, FAM9B, FRK, UBE2Q2P4Y, UBE2Q2P5Y, RP13-36G14.3, DGKI, FSD1L, LRP1B, PCNT, TNIK, METTL25, DNAJC27, RP11-550A18.1, SYNE1, DNAJC10, TCP11X2, RP11-393K19.1, ABO, RP11-10G15.4, SGCZ, RP4-673D20.6,
RP11-118G23.4, KYNU, CPLANE1, GRIN2B, WDPCP, USP17L11, MAGI2, MACF1, XXYAC-YRM2136_A.2, NFYA, RP11-146D12.6, RP11-327I22.3, ANKRD36, USP17L24, USP17L25, USP17L26, OR13Z3P, FUT9, RP11-459O16.7, RP11-216M21.1, CTB-127M13.1, CSMD1, AKT3, LMO7, GPS2P2,
MDGA2, ABC7-42391500H16.4, BCL2, DBT, OR7E128P, RPS26P35, RP1-283E3.4, SNX18P4, DPY19L2P1, RP11-393I23.3, ABI2, RPL39P29, SOD2, MYO9A, PPP1R9A, SOCS6, SMG1P3, SNX18P8, ANKRD26P4, ADAMTSL3, MYSM1, RP11-419N10.5, FAM153B, CCDC148, NSD1,
RP1-130L23.1, FAM194C, ZNF483, MYLK3, ARL8B, TMEM212, AC098826.5, USP17L2, SHPRH, PRKG2, PCDHB12, SCN3A, ZBBX, RP11-261B23.2, ASTN2, HSPA8P20, AL023806.1, SMG1, CYSLTR1, CH17-184J24.1, FAT3, ALOX12P2, FAM228B, TULP4, AC026369.1,
ADAM20P1, MTND5P19, SMIM21, ATXN3, RP11-6C10.1, AC254788.1, XAF1, IMPDH1P11, SPDYE22P, UBR4, REL, RP11-536C10.3, UNC80, RASEF, PNISR, SZT2, NEXMIF, RP11-631M6.3, PRR13P1, SACS, NEK10, BRAF, MAP2, OR7E87P, HDX,
TAOK1, UBR5, LCA5, C4BPB, MATR3, RNGTT, RPL39P26, VPS13A, OTOGL, SCAI, INTU, SMLR1, GGT4P, ZBTB49, SBF1P1, DMAC1P1, CFAP54, MCM9, RP11-749H20.3, AC008280.3, KCNH5, NXF2B, TIGD1, R3HDM1, SEPTIN14P12
